# oxaloacetate tautomerase activity

Organism: Arabidopsis thaliana
Source: Gene Ontology annotations
Aspect: molecular function
Evidence codes: IDA direct assay; IEA electronic annotation

Catalysis of the reaction: oxaloacetate = enol-oxaloacetate.

Genes annotated directly (2):
- AT4G15940 (Fumarylacetoacetate (FAA) hydrolase family): enables, IDA PMID:38287013; IEA
- AT3G16700 (Fumarylacetoacetate (FAA) hydrolase family): enables, IDA PMID:38287013; IEA

Identifier: GO:0050163
Parent terms: is a intramolecular oxidoreductase activity, interconverting keto- and enol-groups
